Organism: Homo sapiens
Source: miEAA, NPInter mature

microRNAs (31):
- hsa-miR-656-3p
- hsa-miR-650
- hsa-miR-1245a
- hsa-miR-31-5p
- hsa-miR-499a-3p
- hsa-miR-636
- hsa-miR-582-3p
- hsa-miR-200c-3p
- hsa-miR-500a-3p
- hsa-miR-568
- hsa-miR-643
- hsa-miR-1271-5p
- hsa-miR-548c-3p
- hsa-miR-128-3p
- hsa-miR-432-3p
- hsa-miR-33a-3p
- hsa-miR-550a-3p
- hsa-miR-3188
- hsa-miR-520f-3p
- hsa-miR-595
- hsa-miR-500b-5p
- hsa-miR-4260
- hsa-miR-4281
- hsa-miR-512-3p
- hsa-miR-1284
- hsa-miR-182-3p
- hsa-miR-362-3p
- hsa-miR-759
- hsa-miR-4255
- hsa-miR-888-3p
- hsa-miR-96-3p

microRNA set: DBR1
